Set: Optic_nerve
Species: Homo sapiens
Database: Enrichr library Jensen TISSUES
Set type: genes or proteins expressed in a tissue or cell type
Resource: http://tissues.jensenlab.org/

Genes (57):
- AIF1 (allograft inflammatory factor 1)
- EDA (ectodysplasin A)
- EDN1 (endothelin 1)
- ESX1 (ESX homeobox 1)
- NF1 (neurofibromin 1)
- PLP1 (proteolipid protein 1)
- CNP (2',3'-cyclic nucleotide 3' phosphodiesterase)
- SOX3 (SRY-box transcription factor 3)
- XK (X-linked Kx blood group antigen, Kell and VPS13A binding protein)
- AQP4 (aquaporin 4)
- OPTN (optineurin)
- ATOH7 (atonal bHLH transcription factor 7)
- NGF (nerve growth factor)
- GAP43 (growth associated protein 43)
- GLUL (glutamate-ammonia ligase)
- NES (nestin)
- NTF4 (neurotrophin 4)
- NTRK2 (neurotrophic receptor tyrosine kinase 2)
- OPA3 (outer mitochondrial membrane lipid metabolism regulator OPA3)
- DOCK3 (dedicator of cytokinesis 3)
- HEYL (hes related family bHLH transcription factor with YRPW motif like)
- RTN4R (reticulon 4 receptor)
- MYOC (myocilin)
- SRBD1 (S1 RNA binding domain 1)
- OPN4 (opsin 4)
- RBPMS (RNA binding protein, mRNA processing factor)
- EFNA2 (ephrin A2)
- UBL4A (ubiquitin like 4A)
- TMEM126A (transmembrane protein 126A)
- MOG (myelin oligodendrocyte glycoprotein)
- GFAP (glial fibrillary acidic protein)
- BDNF (brain derived neurotrophic factor)
- PAX2 (paired box 2)
- FGF2 (fibroblast growth factor 2)
- RHO (rhodopsin)
- CASP3 (caspase 3)
- NEFH (neurofilament heavy chain)
- VAX1 (ventral anterior homeobox 1)
- MAG (myelin associated glycoprotein)
- POU4F1 (POU class 4 homeobox 1)
- GALC (galactosylceramidase)
- SMIM1 (small integral membrane protein 1 (Vel blood group))
- WDR36 (WD repeat domain 36)
- NEFM (neurofilament medium chain)
- SNORA23 (small nucleolar RNA, H/ACA box 23)
- KCNMA1 (potassium calcium-activated channel subfamily M alpha 1)
- NTN1 (netrin 1)
- MT-ND4 (mitochondrially encoded NADH dehydrogenase 4)
- OCM (oncomodulin)
- MBP (myelin basic protein)
- CCDC167 (coiled-coil domain containing 167)
- CNTF (ciliary neurotrophic factor)
- SLC1A3 (solute carrier family 1 member 3)
- POU4F2 (POU class 4 homeobox 2)
- PAX6 (paired box 6)
- RTN4 (reticulon 4)
- NF2 (NF2, moesin-ezrin-radixin like (MERLIN) tumor suppressor)
